# urinary tract obstruction

Organism: Drosophila melanogaster
Source: Alliance of Genome Resources disease annotations
Evidence codes: IEA electronic annotation

Associated genes (2):
- sona (sol narae): implicated via orthology, IEA based on Adamts1 (Mmu)
- stl (stall): implicated via orthology, IEA based on Adamts1 (Mmu)

Further genes annotated to more specific terms (69):
Ance CG43373 CG7497 Pvf1 Drice ppk12 sima Spn28Dc CG6878 Spn27A Dif rl Atg6 Spn47C ppk28 Nach Cyp9f3 Spn28Db Decay Cyp9c1 Abl Alr Timp Dop1R2 ppk16
5-HT2B Cyp312a1 Parp1 Spn28Da Ccn Akt Spn28B Spn88Ea key ppk Spn55B Cyp4ad1 CatB Snoo Spn28F disco ppk8 Keap1 Pak nec Dcp-1 Cat sro Cyp9h1 disco-r
Hsc70-3 dpp Spn88Eb Cyp9b2 tsr Spn53F Acer mTor Dop1R1 Sod2 Spn31A Cyp9f2 Spn43Aa Spn38F Spn42Dd Cyp9b1 Nos ppk22 arg

Identifier: DOID:5200
Synonyms: obstructive uropathy; urinary obstruction
Parent terms: is a urinary system disease
Child terms with annotated genes: ureteropelvic junction obstruction (2); hydronephrosis (23); urethral obstruction (12); bladder neck obstruction (8); ureteral obstruction (39)
